Organism: Homo sapiens
Source: miEAA, miRBase Seed family mature

microRNAs (1):
- hsa-miR-5002-5p

microRNA set: AUUUGGU
